elastin catabolic process
Mus musculus, Gene Ontology annotations

The chemical reactions and pathways resulting in the breakdown of elastin. Elastin is a glycoprotein which is randomly coiled and crosslinked to form elastic fibers that are found in connective tissue.

Identifier: GO:0060309
Synonyms: elastin breakdown; elastin catabolism; elastin degradation
Parent terms: is a glycoprotein catabolic process; is a elastin metabolic process
Aspect: biological process
Evidence codes: IEA electronic annotation; IMP mutant phenotype; ISO sequence orthology

Genes annotated directly (3):
- Cela1 (chymotrypsin-like elastase family, member 1): acts upstream of or within, IMP (occurs in lung connective tissue) PMID:24793170
- Ctsl (cathepsin L): involved in, IMP PMID:12417635
- Mmp12 (matrix metallopeptidase 12): involved in, IEA; ISO
